# NEURODEVELOPMENTAL DISORDER WITH MICROCEPHALY AND STRUCTURAL BRAIN ANOMALIES

Organism: Rattus norvegicus
Source: Rat Genome Database disease ontology annotations
Evidence codes: ISO sequence orthology

Genes annotated directly (1):
- Dync1i2 (dynein cytoplasmic 1 intermediate chain 2): ISO from OMIM; ISO from ClinVar PMID:25741868

Identifier: DOID:9006351
Synonyms: NEDMIBA
Parent terms: is a microcephaly; is a Neurodevelopmental Disorders
